Organism: Homo sapiens
Source: ChEA3 tissue library, breast
Content: genes co-expressed with the factor in samples of this tissue

Co-expressed genes (299):
COL13A1 KLHL4 DNMBP AXL SYNJ2 NT5E ANTXR2 SH2B3 ACSL5 CTNNAL1 NCEH1 STAMBPL1 HSD17B11 SMURF2 NECTIN3 PGBD1 FOXA2 E2F7 VIM PALM2AKAP2 BCAT1 SPRED1 FRMD5 ADGRF5 F2RL1
ACO1 SMARCA1 CCRL2 CDC42EP3 SPRY4 SPANXB1 ETV5 ARHGEF28 MSN CPOX AC009237.17 AC009238.7 RBPJ UBASH3B CDCA7L KCTD14 TRAM2 PCNX4 HEG1 ADAM8 CFL2 CHST11 PTPRJ CLIC1 HMGA1
MAP7D3 ADORA2B ANXA5 PRKCA S100A5 MICAL2 LPAR1 TMEM92 PHLDA1 NRP1 EVI5 CCDC50 FRMD6 NFE2L3 HPCAL1 SHC3 TEAD1 CD99L2 DCBLD2 EXT1 CDCP1 BDNF CAPN2 BAG2 FOSL1
ADAMTS12 CNN3 TGM2 ENO1 SPRY2 CLDND1 KLHL5 NCAPG NIBAN2 PNMA2 ERRFI1 BCL2L1 MCFD2 CKAP2L ARHGAP42 ARHGAP29 FAT4 DOCK4 OSBPL3 PPP2R5D FAM171A1 CYP2U1 AC009237.16 MAMLD1 MAP1B
DPYD EXTL2 EPHA2 PDGFC AC108463.2 S100A6 LAYN EMP3 EDIL3 SRGAP2D ZEB1 DUSP6 ACSL4 CALHM3 TARS1 ABL2 MRPS10 XAGE1A LPIN2 ZNF697 ANLN SRPK1 S100A4 SGCB ETV4
CSF1 APCDD1L MAPK14 C4orf46 SEPTIN11 HRH1 CEP170 POGLUT3 ROR1 TOMM34 PPP1R18 IGFBPL1 RCN1 DIAPH3 HMSD KCNQ5 RP11-529A4.4 IKBIP RNF8 HOXD1 CORO1C KIFC3 SLC17A5 TUBB RGMB
SOAT1 TOX2 PARP4 CLCN4 CCNJL DLGAP5 OTUB2 TCEAL9 GCNT2 PBRM1 FEZ2 MSANTD3 POFUT1 XAGE1B PHC2 ALG1L5P EPDR1 PTPN14 GNG12 STX2 WDR35 BUB1 ERCC6L RP11-402G3.3 RAI14
AC009238.8 MICU3 RP11-793I11.1 SEPTIN10 MED20 PHF19 TLR4 MGAT2 DDAH1 AP2B1 CLGN EPHB2 PLAU KIF2C SLC36A4 RPL7L1 GPX8 SLCO1B3 PODXL LDLR RBFOX2 SYDE1 CEP55 ILDR2 SH3GLB1
LBR REXO2 ARHGEF18 PPIL1 CDC42EP2 SNAPC1 ANKRD13C INPP1 EXOSC9 SMC3 EIF5A2 MTCO2P16 TMEM245 CPNE8 PGK1 RBMS2 LDHA PGM1 GBE1 CAVIN3 UBE2E3 NEK6 BCAR3 HJURP RBL1
EVI2A SLC37A2 KRABD1 CCDC82 SEMA3A ITGA3 FADS1 LIX1L PLIN3 EPG5 OGFRL1 TBCEL LIMCH1 TGFBR2 SLFN12 TOR4A BMP4 POC1A MAP4K4 PAFAH1B2 MUSK SCN5A BBX BNIP3 AGTPBP1
DYNC1H1 PXK DPY19L1 CARS1 PDHB BBS7 TLN1 DEK RAB11FIP5 LDHB KCTD20 LARP6 CST1 MTATP6P16 ECI2 CLIC4 KIF15 SMIM13 ACTR8 DEPDC1 PAQR3 RAB34 ASB1 PARVA ARF4
CCNA2 IL1RAPL1 GRB10 PTPRG LONRF3 SLC43A3 ITGB1 JRKL IGFBP4 WDR1 SORCS2 SSH1 TMEM171 ELK3 CDH4 CST4 NPAS2 HYCC1 RAB40A TSPAN5 ETS1 ZDHHC2 RASA1 DDX10

Transcription factor: ETV1 (ETS variant transcription factor 1)
